Klebsiella pneumoniae subsp. pneumoniae MGH 78578: curated Gene Ontology annotations
Source: UniProt-GOA
Evidence codes: EXP inferred from experiment; IDA direct assay; IPI physical interaction; ISS sequence or structural similarity

glycerol metabolic process (biological process, GO:0006071)
- glpK (Glycerol kinase): involved in, ISS

proteolysis (biological process, GO:0006508)
- yggG (Zinc-dependent metalloprotease YggG): involved in, IDA PMID:21845088

urate catabolic process (biological process, GO:0019628)
- hpxO (FAD-dependent urate hydroxylase): involved in, IDA PMID:19260710

bacterial microcompartment (cellular component, GO:0031469)
- pduL (Phosphate propanoyltransferase): located in, ISS

cell outer membrane (cellular component, GO:0009279)
- yggG: located in, ISS

cytoplasm (cellular component, GO:0005737)
- trmJ (tRNA (cytidine/uridine-2'-O-)-methyltransferase TrmJ): located in, ISS

plasma membrane (cellular component, GO:0005886)
- lsrA (Autoinducer 2 import ATP-binding protein LsrA): located in, ISS
- eamB (Cysteine/O-acetylserine efflux protein): located in, ISS
- leuE (Leucine efflux protein): located in, ISS

ATP hydrolysis activity (molecular function, GO:0016887)
- priA (Replication restart protein PriA): enables, EXP PMID:24379377; enables, EXP PMID:34639195

FAD binding (molecular function, GO:0071949)
- hpxO: enables, IDA PMID:23259842; enables, IDA PMID:19260710

alpha,alpha-trehalose-phosphate synthase (UDP-forming) activity (molecular function, GO:0003825)
- otsA (Trehalose-6-phosphate synthase): enables, ISS

dihydroorotase activity (molecular function, GO:0004151)
- pyrC (Dihydroorotase): enables, EXP PMID:20676924

glycerol kinase activity (molecular function, GO:0004370)
- glpK: enables, ISS

identical protein binding (molecular function, GO:0042802)
- KPN_01598 (Diguanylate phosphodiesterase): enables, IPI with UniProtKB:A6T8V8 PMID:19536266

magnesium ion binding (molecular function, GO:0000287)
- cof (HMP-PP phosphatase): enables, ISS

metalloendopeptidase activity (molecular function, GO:0004222)
- yggG: enables, IDA PMID:21845088

oxidoreductase activity, acting on paired donors, with incorporation or reduction of molecular oxygen, NAD(P)H as one donor, and incorporation of one atom of oxygen (molecular function, GO:0016709)
- hpxO: enables, IDA PMID:19260710

peptidyl-tRNA hydrolase activity (molecular function, GO:0004045)
- pth (Peptidyl-tRNA hydrolase): enables, EXP PMID:33068756

phosphatase activity (molecular function, GO:0016791)
- cof: enables, ISS

protein homodimerization activity (molecular function, GO:0042803)
- hemF (Oxygen-dependent coproporphyrinogen-III oxidase): enables, ISS

ribonucleoside triphosphate phosphatase activity (molecular function, GO:0017111)
- KPN78578_47680 (Inosine/xanthosine triphosphatase): enables, ISS

tRNA (cytidine(32)-2'-O-ribose)-methyltransferase activity (molecular function, GO:0106339)
- trmJ: enables, ISS

tRNA (cytidine(32)/uridine(32)-2'-O-ribose)-methyltransferase activity (molecular function, GO:0160206)
- trmJ: enables, ISS

urate oxidase activity (molecular function, GO:0004846)
- hpxO: enables, IDA PMID:19260710

zinc ion binding (molecular function, GO:0008270)
- yggG: enables, ISS
